Supranuclear Palsy, Progressive
Homo sapiens, Harmonizome dataset HuGE Navigator Gene-Phenotype Associations

Set type: phenotype
Association: gene-phenotype associations by automated GWAS curation
Measurement: genetic association by text-mining

Genes (28):
- NPC1 (NPC intracellular cholesterol transporter 1)
- MAPT (microtubule associated protein tau)
- MOBP (myelin associated oligodendrocyte basic protein)
- NPC2 (NPC intracellular cholesterol transporter 2)
- LRRK2 (leucine rich repeat kinase 2)
- SPPL2C (signal peptide peptidase like 2C)
- ACP2 (acid phosphatase 2, lysosomal)
- PRKN (parkin RBR E3 ubiquitin protein ligase)
- EIF2AK3 (eukaryotic translation initiation factor 2 alpha kinase 3)
- CRHR1 (corticotropin releasing hormone receptor 1)
- PINK1 (PTEN induced kinase 1)
- DDB2 (damage specific DNA binding protein 2)
- PON1 (paraoxonase 1)
- C9orf72 (C9orf72-SMCR8 complex subunit)
- WNT3 (Wnt family member 3)
- SOD1 (superoxide dismutase 1)
- GBA1 (glucosylceramidase beta 1)
- NSF (N-ethylmaleimide sensitive factor, vesicle fusing ATPase)
- ATXN2 (ataxin 2)
- APOE (apolipoprotein E)
- PON2 (paraoxonase 2)
- CYP2D6 (cytochrome P450 family 2 subfamily D member 6 (gene/pseudogene))
- STX6 (syntaxin 6)
- SOD2 (superoxide dismutase 2)
- NAT1 (N-acetyltransferase 1)
- NAT2 (N-acetyltransferase 2)
- VEGFA (vascular endothelial growth factor A)
- GRN (granulin precursor)
